PRKAR1B-related neurodegenerative dementia with intermediate filaments
Homo sapiens, GenCC gene-disease validity submissions

Identifier: MONDO:0018475

Genes (1):
- PRKAR1B (protein kinase cAMP-dependent type I regulatory subunit beta): supportive (autosomal dominant, Orphanet) PMID:24722252 PMID:25108559
